# clathrin-coated endocytic vesicle

Organism: Homo sapiens
Source: Harmonizome dataset GO Cellular Component Annotations 2025
Set type: cellular component
Association: gene-cellular component associations from curated gene annotations
Measurement: association by literature curation

A clathrin-coated, membrane-bounded intracellular vesicle formed by invagination of the plasma membrane around an extracellular substance. (Gene Ontology, GO_0045334)

Genes (83):
TGFA CLTB HBEGF LDLR EREG VAMP2 SFTPC SFTPA1 CHRM2 HLA-DRB4 RORA CEMIP TGOLN2 CD4 LDLRAP1 M6PR HLA-DRB5 FZD5 AREG SYT9 HLA-DQA2 AP2A1 EGF INPP5F TYRP1
TFRC HLA-DRB3 NLRP3 CD207 EGFR SCARB2 CD74 VAMP4 MYO6 CLTC AP2A2 TARP APOB HLA-DRA AVPR2 EPGN BTC IL7R DVL2 LMBRD1 RAB35 SH3GL2 SFTPA2 WNT5A VAMP3
AP2M1 SLC2A8 SYT2 FCGR1A FZD2 AP2S1 RAB5A IGF2R AP2B1 VAMP7 HLA-DQB2 PICALM CFTR TF SFTPD HLA-DQA1 MYO1E SYT1 SLC18A3 HLA-DPA1 KIAA0319 APOE CD3D FZD4 CTLA4
ADRB2 LRP2 VAMP8 HLA-DRB1 CLTA SFTPB CD9 CLTCL1

Link: http://amigo.geneontology.org/amigo/term/GO:0045334
